Organism: Homo sapiens
Source: miEAA, miRWalk GO mature

microRNAs (22):
hsa-miR-449c-5p, hsa-miR-183-5p, hsa-miR-103a-3p, hsa-miR-146b-5p, hsa-miR-125b-5p, hsa-miR-10b-5p, hsa-miR-30c-5p, hsa-miR-326, hsa-miR-124-3p, hsa-miR-125a-5p, hsa-miR-338-3p, hsa-miR-30a-5p, hsa-miR-34a-5p, hsa-miR-92a-3p, hsa-miR-331-3p, hsa-miR-2116-3p, hsa-miR-335-5p, hsa-miR-10a-5p, hsa-miR-99b-5p, hsa-miR-16-5p, hsa-miR-155-5p, hsa-miR-7-5p

microRNA set: GO0004622 lysophospholipase activity
